Disease: Moyamoya disease
Species: Mus musculus
Database: Alliance of Genome Resources disease annotations
Description: A cerebral arterial disease characterized by constriction of certain arteries at the base of the brain. Blood flow is blocked by the constriction and also by blood clots.
Identifier: DOID:13099
Synonyms: cerebrovascular Moyamoya disease; classic Moyamoya disease; Moya Moya disease; Moyamoya syndrome; MYMY; progressive intracranial arterial occlusion
Parent terms: is a carotid artery disease; is a cerebral arterial disease; is a Arterial Occlusive Diseases
Evidence codes: IEA electronic annotation; TAS traceable author statement

Associated genes (24):
- H2-T23 (histocompatibility 2, T region locus 23): implicated via orthology, IEA based on HLA-A (Hsa)
- H2-K1 (histocompatibility 2, K1, K region): implicated via orthology, IEA based on HLA-A (Hsa)
- Timp2 (tissue inhibitor of metalloproteinase 2): implicated via orthology, IEA based on TIMP2 (Hsa)
- H2-Q10 (histocompatibility 2, Q region locus 10): implicated via orthology, IEA based on HLA-A (Hsa)
- H2-Q4 (histocompatibility 2, Q region locus 4): implicated via orthology, IEA based on HLA-A (Hsa)
- Acta2 (actin alpha 2, smooth muscle, aorta): implicated via orthology, IEA based on ACT1 (Sce), ACTA2 (Hsa)
- H2-Q2 (histocompatibility 2, Q region locus 2): implicated via orthology, IEA based on HLA-A (Hsa)
- Actbl2 (actin, beta-like 2): implicated via orthology, IEA based on ACT1 (Sce)
- Actg1 (actin, gamma, cytoplasmic 1): implicated via orthology, IEA based on ACT1 (Sce)
- Actb (actin, beta): implicated via orthology, IEA based on ACT1 (Sce)
- Actc1 (actin, alpha, cardiac muscle 1): implicated via orthology, IEA based on ACT1 (Sce)
- H2-Q1 (histocompatibility 2, Q region locus 1): implicated via orthology, IEA based on HLA-A (Hsa)
- Gucy1a1 (guanylate cyclase 1, soluble, alpha 1): implicated via orthology, IEA based on GUCY1A1 (Hsa)
- H2-Q6 (histocompatibility 2, Q region locus 6): implicated via orthology, IEA based on HLA-A (Hsa)
- H2-Q8 (histocompatibility 2, Q region locus 8): implicated via orthology, IEA based on HLA-A (Hsa)
- Ano1 (anoctamin 1, calcium activated chloride channel): implicated via orthology, IEA based on ANO1 (Hsa)
- H2-D1 (histocompatibility 2, D region locus 1): implicated via orthology, IEA based on HLA-A (Hsa)
- Rnf213 (ring finger protein 213): implicated via orthology, IEA based on RNF213 (Hsa)
- Phactr1 (phosphatase and actin regulator 1): implicated via orthology, IEA based on PHACTR1 (Hsa)
- H2-L (histocompatibility 2, D region locus L): implicated via orthology, IEA based on HLA-A (Hsa)
- H2-Q7 (histocompatibility 2, Q region locus 7): implicated via orthology, IEA based on HLA-A (Hsa)
- Nos3 (nitric oxide synthase 3, endothelial cell): implicated via orthology, IEA based on NOS3 (Hsa)
- Actg2 (actin, gamma 2, smooth muscle, enteric): implicated via orthology, IEA based on ACT1 (Sce)
- Acta1 (actin alpha 1, skeletal muscle): implicated via orthology, IEA based on ACT1 (Sce)

Shown not to apply (1):
- Rnf213 : not implicated, TAS (Rnf213<tm1.1Mfuji>) PMID:26315378
